Organism: Rattus norvegicus
Source: Rat Genome Database, Mammalian Phenotype annotations

Genes whose perturbation gives this phenotype (3):
- Pde6b (phosphodiesterase 6B): PMID:31009522
- Cd36 (CD36 molecule): PMID:18288886
- Mertk (MER proto-oncogene, tyrosine kinase): PMID:11592982

Phenotype: thin retina outer nuclear layer
reduced thickness of the retinal layer that contains the nuclei and cell bodies of rods and cones
Identifier: MP:0008515
Synonyms: decreased retina ONL thickness; decreased retina outer nuclear layer thickness; decreased retinal ONL thickness; decreased retinal outer nuclear layer thickness; reduced retina ONL thickness; reduced retina outer nuclear layer thickness
Parent terms: is a abnormal retina outer nuclear layer thickness
